Organism: Rattus norvegicus
Source: miEAA, GO Annotations indirect mature

microRNAs (6):
- rno-miR-16-5p
- rno-miR-26b-5p
- rno-miR-29a-3p
- rno-miR-322-5p
- rno-miR-34a-5p
- rno-miR-98-5p

microRNA set: mitotic cell cycle phase transition (GO:0044772)
